Organism: Canis lupus familiaris
Source: Gene Ontology annotations
Aspect: molecular function
Further genes annotated only to more specific terms: 2663
Evidence codes: IBA biological aspect of ancestor; IEA electronic annotation

Genes annotated directly (1):
- SPRN (shadow of prion protein): enables, IBA; IEA

Genes annotated directly: enables, IEA (591):
A0A8I3M830, A0A8I3MDV1, A0A8I3MFT5, A0A8I3MGC6, A0A8I3MRI2, A0A8I3MSM7, A0A8I3MTH8, A0A8I3MYW0, A0A8I3N1C0, A0A8I3N2X6, A0A8I3N4T6, A0A8I3N5W8, A0A8I3N669, A0A8I3N8D2, A0A8I3N9J1, A0A8I3NCQ9, A0A8I3NI14, A0A8I3NL97, A0A8I3NQD5, A0A8I3NQX9, A0A8I3NUJ1, A0A8I3NY26, A0A8I3NYR9, A0A8I3NYV1, A0A8I3NZ01,
A0A8I3NZK1, A0A8I3P1J2, A0A8I3P3J0, A0A8I3P8X0, A0A8I3PA33, A0A8I3PC57, A0A8I3PE01, A0A8I3PG39, A0A8I3PHV7, A0A8I3PLD1, A0A8I3PLW9, A0A8I3PNI8, A0A8I3PR07, A0A8I3PS29, A0A8I3PTV3, A0A8I3PUR5, A0A8I3PVE9, A0A8I3Q587, A0A8I3Q5U1, A0A8I3Q8G3, A0A8I3RR07, A0A8I3RTP6, A0A8I3RUZ1, A0A8I3RXL1, A0A8I3RY09,
A0A8I3RYP4, A0A8I3S0F2, A0A8I3S1Y2, A0A8I3S302, A0A8I3S358, A0A8I3S3K3, A0A8I3S5C9, A0A8I3S624, A0A8I3S655, A0A8I3SAY7, A1CF, AARS1, AARS2, ABT1, ACIN1, AEN, AGGF1, AGO1, AGO2, AGO3, AKAP1, AKAP17A, AKAP17B, ALKBH8, ALYREF,
ANKHD1, ANKRD17, ARPP21, ASCC1, ASCC3, BICC1, BLM, BOLL, BRAP, BRIP1, CARHSP1, CELF1, CELF2, CELF3, CELF4, CELF5, CELF6, CENPB, CENPBD1, CENPBD2, CHERP, CIRBP, CIZ1, CMTR1, CNBP,
CNOT4, CNOT7, CNOT8, CPEB1, CPEB2, CPEB3, CPEB4, CPSF1, CPSF4, CPSF6, CPSF7, CSDC2, CSDE1, CSTF2, CSTF2T, DARS1, DARS2, DAZAP1, DAZL, DBF4, DBF4B, DDB1, DDX1, DDX10, DDX11,
DDX17, DDX18, DDX19B, DDX20, DDX21, DDX23, DDX24, DDX25, DDX27, DDX28, DDX31, DDX39A, DDX39B, DDX3X, DDX41, DDX42, DDX43, DDX46, DDX47, DDX49, DDX5, DDX50, DDX51, DDX52, DDX54,
DDX55, DDX56, DDX59, DDX6, DDX60, DHX15, DHX16, DHX29, DHX30, DHX33, DHX34, DHX36, DHX38, DHX40, DHX57, DHX8, DHX9, DICER1, DNAJC17, DNAJC21, DND1, EEF1AKMT1, EIF2S1, EIF3B, EIF3G,
EIF4A1, EIF4A2, EIF4A3, EIF4B, EIF4H, ELAVL1, ELAVL2, ELAVL3, ELAVL4, EMID1, ENDOD1, ENDOG, ENOX1, ENOX2, ENPP1, ENPP2, ENPP3, ERCC2, ERI1, ERI2, ERI3, ESRP1, ESRP2, EXD1, EXD2,
EXD3, EXOG, EXOSC1, EXOSC10, FAN1, FANCM, FMR1, FUBP1, FUBP3, FUS, FXR1, FXR2, G3BP1, G3BP2, GIN1, GPANK1, GPATCH1, GPATCH11, GPATCH2, GPATCH3, GPATCH4, GPATCH8, GRSF1, GTF3A, HDLBP,
HEMK1, HEMK2, HFM1, HLTF, HNRNPA1, HNRNPA2B1, HNRNPAB, HNRNPC, HNRNPD, HNRNPDL, HNRNPF, HNRNPH1, HNRNPH2, HNRNPH3, HNRNPK, HNRNPL, HNRNPLL, HNRNPM, HNRNPR, HTATSF1, IGF2BP1, IGF2BP2, IGF2BP3, IGHMBP2, ISG20,
ISG20L2, JRK, JRKL, KARS1, KHDRBS1, KHDRBS2, KHDRBS3, KHSRP, KRABD2, LARP4, LARP4B, LARP6, LARP7, LEMD3, LIN28B, LOC100686745, LOC100687756, LOC100688858, LOC100855475, LOC100856028, LOC102157181, LOC119866232, LOC119866566, LOC119868495, LOC119868757,
LOC119868776, LOC119874304, LOC119874741, LOC119876038, LOC119876134, LOC119876667, LOC119878910, LOC119879793, LOC119881680, LOC474964, LOC475395, LOC475405, LOC479071, LOC480466, LOC480510, LOC486307, LOC486757, LOC490972, LOC491817, LOC492024, LOC608133, MARF1, MARND2, MATR3, MCM3AP,
METTL4, METTL5, MEX3A, MEX3B, MEX3C, MEX3D, MSI1, MSI2, MTERF1, MTERF2, MTERF3, MTHFSD, MTREX, MYEF2, NARS1, NARS2, NCBP2L, NEIL1, NEIL2, NEIL3, NELFE, NFX1, NIFK, NKRF, NOL8,
NONO, NOVA1, NOVA2, NPM1, NUCLEOLIN, NUP35, NXF1, NYNRIN, OPRL1, PA2G4, PABPC1, PABPC1L, PABPC4, PABPC4L, PABPC5, PAN2, PARN, PCBP2, PCBP3, PCBP4, PDCD11, PEG10, PINX1, PIWIL1, PIWIL2,
PIWIL4, PNLDC1, PNO1, PNPT1, POGK, POGZ, POLA1, POLDIP3, POLE, POLN, POLQ, POLR1H, POLR2A, POLR2G, POLR2I, POLR3K, POP7, PPARGC1A, PPARGC1B, PPIE, PPIL4, PPRC1, PSPC1, PTBP1, PTBP2,
PTBP3, PUF60, QKI, R3HCC1, R3HDM1, R3HDM2, RALY, RALYL, RAVER1, RAVER2, RBBP6, RBFOX1, RBFOX2, RBFOX3, RBM10, RBM11, RBM12, RBM12B, RBM14, RBM15, RBM15B, RBM17, RBM18, RBM19, RBM20,
RBM22, RBM23, RBM24, RBM25, RBM26, RBM27, RBM28, RBM3, RBM33, RBM34, RBM38, RBM39, RBM41, RBM42, RBM44, RBM45, RBM46, RBM47, RBM48, RBM4B, RBM5, RBM6, RBM7, RBM8A, RBMS1,
RBMS2, RBMS3, RBMX, RBMX2, RBPMS, RBPMS2, RCAN1, RCAN2, RCAN3, RECQL, RECQL4, RECQL5, REV3L, REXO1, REXO2, REXO4, REXO5, REXO6, RNASE12, RNASE13, RNASE4, RNASE9, RNASEH1, RNASEH2A, RNPC3,
RNPS1, RPA1, RPP25, RPS18, RRP7, RTEL1, RTL4, SAFB, SAFB2, SAMHD1, SART3, SCAF4, SCAF8, SCAND3, SCAPER, SETD1A, SETD1B, SF1, SF3A2, SF3A3, SF3B3, SF3B4, SF3B6, SFPQ, SLIRP,
SLTM, SND1, SNRNP200, SNRNP35, SNRNP70, SNRPA, SNRPC, SPAG7, SPEN, SREK1, SREK1IP1, SRRT, SRSF1, SRSF10, SRSF11, SRSF12, SRSF2, SRSF3, SRSF5, SRSF6, SRSF7, SRSF9, SSB, SUGP1, SUGP2,
SULT2B1, SUPT6H, SYNCRIP, SYNJ1, SYNJ2, TAF15, TARDBP, TCEA1, TCEA3, TDRD12, TDRD9, TDRKH, TEFM, TEX56, TFIP11, TIA1, TIAL1, TIGD2, TIGD3, TIGD4, TIGD5, TIGD7, TMEM63A, TNRC6A, TNRC6B,
TNRC6C, TOE1, TRA2A, TRA2B, TREX1, TRIT1, TRMT11, TRMT2A, TRNAU1AP, TSEN15, TSEN2, TSEN34, TSN, TTC14, TUT1, TUT4, TUT7, U2AF1, U2AF1L4, U2AF2, U2SURP, UHMK1, UPF3A, WBP4, WDHD1,
WRN, XRN1, XRN2, YBX3, YTHDC2, ZCCHC10, ZCCHC12, ZCCHC13, ZCCHC14, ZCCHC17, ZCCHC2, ZCCHC24, ZCCHC3, ZCCHC4, ZCCHC7, ZCCHC8, ZCCHC9, ZCRB1, ZDBF2, ZFHX2, ZFHX3, ZFHX4, ZFR, ZFR2, ZGPAT,
ZMAT1, ZMAT2, ZMAT3, ZMAT4, ZNF318, ZNF346, ZNF385A, ZNF385B, ZNF385D, ZNF407, ZNF622, ZNF638, ZNF697, ZNF830, ZRANB3, ZRSR2

Genes annotated directly: enables, IEA; IBA (6):
- A0A8I3Q4U7
- A0A8I3PMW8
- A0A8I3PF62
- YBX1 (Y-box binding protein 1)
- LOC479011 (Y-box-binding protein 1)
- YBX2 (Y-box binding protein 2)

GO term: nucleic acid binding
Binding to a nucleic acid.
Identifier: GO:0003676
Parent terms: is a binding
Child terms with annotated genes: transcription regulatory region nucleic acid binding (1219); DNA binding (1966); RNA binding (1236); DNA/RNA hybrid binding (4); annealing activity (7)
